Organism: Homo sapiens
Source: miEAA, miRBase Seed family mature

microRNAs (1):
hsa-miR-4502

microRNA set: CUGAUGA
